Organism: Mus musculus
Source: Mouse Genome Informatics, Mammalian Phenotype annotations of single-gene genotypes

Genes whose perturbation gives this phenotype (2):
- Agxt (alanine-glyoxylate aminotransferase): Agxt<tm1Ull>/Agxt<tm1Ull> PMID:17110443; Agxt<tm1Ull>/Agxt<tm1Ull> PMID:31821850
- Grhpr (glyoxylate reductase/hydroxypyruvate reductase): Grhpr<Gt(OST383093)Lex>/Grhpr<Gt(OST383093)Lex> PMID:22189945; Grhpr<Gt(OST383093)Lex>/Grhpr<Gt(OST383093)Lex> PMID:31821850

Phenotype: hyperoxaluria
abnormally high levels of oxalic acid or oxalates in the urine; many metal ions form insoluble precipitates with oxalate, a prominent example being calcium oxalate, the primary constituent of the most common kind of kidney stones
Identifier: MP:0011517
Synonyms: oxaluria
Parent terms: is a abnormal urine organic anion level; is a dicarboxylic aciduria
